neural arch
Rattus norvegicus, TISSUES (Jensen lab), knowledge channel; confidence from 1 to 5

One of the cartilaginous structures surrounding the embryonic spinal cord, formed by the dorsal growth of the dorsolateral arcualia; it is the primordium of the vertebral arch.

Identifier: BTO:0001763
Parent terms: part of embryo
Aspect: BrendaTissueOBO

Genes annotated directly (1):
- Agrn (agrin): confidence 4, UniProtKB-RC
